DMRTB1 (DMRT like family B with proline rich C-terminal 1)
Homo sapiens, ChEA3 tissue library, heart

Content: genes co-expressed with the factor in samples of this tissue

Co-expressed genes (300):
RPS15AP9, SLC25A3P1, RP11-329A14.2, RPL7AP38, RPL7P5, BTF3P7, ASS1P6, RP11-672L10.5, RP11-313E4.1, RP11-451J24.1, RP11-126D17.1, RPL36AP6, RP11-77P16.1, HMGA1P6, PKMP4, PDCL2, RPL17P51, RP1-146I3.1, RP11-166J22.1, AC068137.13, RP11-356M20.1, CLIC1P1, RPS7P6, RP11-307I14.2, RPL34P33,
COX5BP1, PABPC1L2B, RP11-543B16.2, RP11-389O22.4, KLF18, RPS4XP21, RPL21P6, RPL12P21, RP11-440K22.1, RP11-28P17.3, CRYGD, RP11-547M24.1, RP11-229A12.2, CTC-458A3.1, AC092569.2, DYNLL1P3, AC005229.5, RPS23P7, CFL1P4, BHLHE23, RP11-147K6.2, RP11-267D19.2, RPL10L, PRR13P4, RPL18P13,
AC114755.4, RP11-429H5.1, RP11-458F8.3, RPS4XP19, ATP5MC2P1, CRYGEP, AC108039.1, RP11-388B24.4, RPSAP25, RP11-204K16.1, RPSAP28, AC104076.2, EIF1P7, CYP2A13, RP1-182O16.1, RP11-490K7.1, SAR1AP1, TUBB8P6, RP6-29D12.3, RP11-759L5.2, RP4-570O12.2, ACTL6B, CTB-85P21.1, SHC1P1, RP11-92C4.4,
RP11-829H16.2, FAM120A2P, EIF4A1P6, RPS15AP25, RP3-406A7.1, RP11-804H8.5, RPS8P3, RP11-416L21.2, KRT8P5, NPM1P50, RP11-344H11.5, MAGEA4, RP11-214N15.5, BTF3P9, ALDOAP2, RP11-109P14.8, AC009413.2, RIT2, RP11-481K9.4, PNMA5, RPS4XP10, AC006445.6, RP11-538P18.1, ASS1P5, ATP6V1E1P1,
TGIF1P1, ATP5F1BP1, EEF1A1P27, HSPD1P8, EEF1A1P15, HTR6, CTD-2061E19.1, RP11-553L6.3, POTEKP, DPPA2, RPS8P6, RP11-277E18.2, RPL4P3, TUBB4BP7, RP5-1155K23.4, CCT5P2, RP11-347C18.1, RPS17P2, SDC4P, HHLA1, RPSAP11, FGF4, RP11-543E8.2, AC017079.3, RP11-44N17.1,
CYP2S1, RPS3AP22, RPSAP23, NANOGP2, C13orf42, TECRP2, ACTG1P21, CPNE9, CLPSL2, GAPDHP51, AC099535.4, RP11-640N20.6, PEBP1P2, EEF1A1P17, DAZL, RP11-249C24.12, EIF5AP4, RP11-343B5.1, ERAS, LARGE2, NANOGP8, TUBB8P9, ALDOAP1, VN1R51P, MAGEA12,
MAGEA9, PKMP2, CALB1, VDAC1P3, CTD-2538A21.1, AC006539.2, UBBP3, UBBP1, RP4-803A2.1, GNAI2P1, AC104131.1, HTR3A, FAM220CP, RP11-104D3.2, RPL10P1, RP11-305L7.5, DNMT3B, SCGB3A2, GAPDHP65, RBPJL, RPL21P13, SPATA31A3, LHFPL4, CRIPTO, HNRNPCP10,
GAPDHP29, C19orf84, MAGEA2B, VSTM2B, RANP5, DPPA5, AF165138.7, RPL36AP53, CTC-512J14.7, CYCSP42, OR5H8, RP11-497K15.1, SEMG1, RP3-406A7.3, TMEM132D, TUBB8P7, AC004920.2, CARMIL2, PIM2, RPLP1P11, RP5-837J1.1, RP11-85G20.2, CRISP2, RP11-240B13.2, GAB4,
RP4-580O19.2, RP6-218J18.2, DPEP3, RP11-88I21.1, RP11-30K9.7, BHLHA9, FGF19, CDX4, FAM90A28P, GUCA1A, AC016577.1, EGR4, CBLC, CKMT1A, KLK13, GABRQ, EPHA1, FA2H, CTD-2537I9.19, ACTBP2, NPM1P49, ECEL1, ZSCAN10, ETV4, AF131215.1,
CCDC92B, MSX2P1, HES3, POU5F1, CTB-88F18.3, GLDC, KRTCAP3, UBBP4, CD164L2, NUS1P4, OR52A1, HLA-DPA3, ALPG, ZDHHC22, KIF5A, NDUFB9P2, ACTN4P1, TERT, CAMKV, RP1-15D7.1, HTR2C, TEX13B, GAPDHP44, RPL29P24, GAPDHP63,
MEIOB, RP6-24A23.6, HINT1P2, RP4-785G19.2, MROH3P, PRSS41, CRIPTO3, RAX, SPDYC, CNN2P10, LEFTY1, C2orf78, EPHX3, FCF1P6, PDZD4, CARMIL3, ECEL1P1, PYDC1, ZFP42, NLRP7, CTD-2122P11.1, DCAF12L1, RP11-286H14.4, MAGEA6, PHC1,
P2RX2, UTF1, SPMIP9, PGAM1P2, LRRK1, PRR35, CTD-2643K12.1, ABHD12B, HRH3, RHBDF1P1, GRB7, MATK, L1TD1, ZDHHC19, UCMA, AC016712.2, FOXH1, CNMD, RPL17P20, EIF1P4, SYT6, RP3-486I3.4, C1orf94, MRPL2P1, TMEM125
